microRNA set: TBC1D4
Species: Homo sapiens
Database: miEAA, miRTarBase mature

microRNAs (15):
- hsa-miR-1193
- hsa-miR-1207-5p
- hsa-miR-1909-3p
- hsa-miR-19b-3p
- hsa-miR-29b-2-5p
- hsa-miR-30a-5p
- hsa-miR-4456
- hsa-miR-4463
- hsa-miR-4494
- hsa-miR-4736
- hsa-miR-4763-3p
- hsa-miR-6722-3p
- hsa-miR-7150
- hsa-miR-8069
- hsa-miR-98-5p
